Organism: Homo sapiens
Source: ChEA3 tissue library, muscle
Content: genes co-expressed with the factor in samples of this tissue

Co-expressed genes (300):
RP11-744H18.1, TPT1P5, AC010412.1, AC022405.1, SPATA31A7, AC027612.3, RP4-764D2.1, INSL3, NOTO, ST13P13, RP11-133N21.7, TPT1P10, BTF3P12, EIF4BP5, RP11-295P9.2, RP11-280O24.3, RP11-346M5.1, NPM1P37, RPL5P23, HADHAP1, PARP1P1, RP11-467H10.1, HERC2P10, RP11-643G16.4, RP11-379K17.5,
CTC-543D15.1, GAPDHP74, TPT1P4, HSPB9, TPM3P6, EEF1B2P1, DBIL5P2, UBE3AP2, GAPDHP76, GAPDHP65, HNRNPLP2, VWFP1, TPT1P14, SLC25A3P2, YWHAEP5, SDR16C6P, TFF2, RPSAP21, HMGB1P11, TPI1P3, TPT1P12, RP11-927P21.5, TNPO1P1, GTF2IP5, HNRNPA1P53,
RPS4XP14, EEF1A1P30, RP11-438L7.3, AC139143.2, RPL5P30, HSPA8P14, EEF1B2P4, AC017035.2, RP11-328C8.2, HSPD1P16, RPSAP47, GAPDHP25, HMGB1P8, RPL24P7, RPSAP6, BNIP3P37, GAPDHP70, HNRNPA1P14, YBX1P10, ATP5F1AP2, RPL7P52, ST13P5, RP11-577H5.1, TNPO1P2, RP11-439L8.2,
CTD-2270N23.1, OR4F13P, CFHR3, SKP1P1, RPL10AP1, IPO8P1, ZNF157, EEF1B2P7, NPM1P25, RPSAP14, RPS4XP1, ATP5F1AP3, AC105339.1, ACTG1P21, RP11-281O15.7, HSP90AB4P, ATP1B1P1, TPM4P1, AC064850.4, EEF1GP3, GRAMD4P7, AP000687.1, RPL23AP48, CCT8P1, HMGB1P3,
NPM1P27, ST13P15, RP4-682C21.2, ABCC11, CH17-260O16.1, SPATA31C1, NDE1P2, RP11-216N14.7, RP13-104F24.3, HMGB1P14, RPL7AP60, RPL5P4, GAPDHP72, SERBP1P6, HNRNPKP1, CYP21A2, GAPDHP61, ATP5PDP4, FTH1P7, CH17-12M21.1, SUCLA2P1, EIF3EP1, GAPDHP73, RP11-516A11.1, AC004985.12,
GOT2P2, AC026248.1, GOT2P3, RP11-64K7.1, RP11-278C7.1, HSPA9P1, SEC14L1P1, HNRNPA1P16, RP5-875O13.6, RP11-75L1.2, RP11-480I12.9, RPL23AP32, RP11-1H15.1, FFAR1, RPL5P24, PRLHR, EIF4A2P3, AF111168.1, SERBP1P5, ALDOAP1, RP11-1348G14.1, ACTG1P14, HNRNPA1P35, RP11-297L17.6, HSP90B2P,
HNRNPA1P50, RP11-326A19.5, RPL23AP18, PRDX3P1, RP11-507E23.1, HMGB1P31, CCDC27, RP11-228M15.1, ALDOAP2, RPL9P31, BMS1P15, ZNF90P3, RP11-259P15.3, AL023875.1, UBBP2, AKR1D1, RP11-294O2.1, RPL7P11, RPL6P29, PADI1, BMS1P8, PMCHL1, TMEM78, NDUFA9P1, RPL7AP30,
NPIPA3, NPM1P26, NBPF2P, RPL5P29, EEF1B2P3, RP11-52B19.10, AC000089.3, ACTG1P12, CTA-351J1.1, RP11-144C15.2, HMGB1P39, RPS7P11, RPL23AP58, RP11-33O4.2, RP11-364B6.2, RPL10AP6, ADAM3A, CAP2P1, NPM1P29, ECT2L, RP11-275F13.3, MKRN9P, RP11-767N6.2, CTB-52I2.4, RP11-618N24.1,
RPL19P20, PEAK3, RPL7P7, HSPA8P1, HSPD1P1, RPL21P135, AC111200.2, RPL10L, AC019181.3, HSPA8P4, EEF1A1P25, DLEC1, ZNF257, RP11-553P9.1, PSMD4P1, TPI1P1, AC017081.1, AC017081.3, RPS7P7, BMS1P10, RP11-570L14.1, UGT2B15, CYCSP45, FTH1P8, OBSCN-AS1,
RPL23AP64, RPS14P8, GAPDHP69, RP4-814D15.2, NBPF7P, RP1-145M24.1, ADGRE4P, EEF1GP5, RPSAP36, RPL4P6, AC010240.2, RPL7P23, TPT1P9, FTH1P16, RP11-378G13.2, GPR26, TERB1, EEF1A1P32, RP11-146N23.1, GTF2IRD2P1, ACTG1P10, CIBAR1P2, PRAM1, AC009245.3, KLK10,
GAPDHP46, EEF1A1P14, HSPA8P9, KCNAB3, PSMC1P2, STMND1, CTD-2561J22.2, LA16C-3G11.7, ANKRD19P, RPL13AP3, NPIPA5, AP006285.1, AP006285.2, AC109486.1, ANKRD62, RPL4P5, NPIPB6, TMSB4Y, CASP16P, HSPA8P8, DIRAS2, HSPA8P5, GAPDHP60, HNRNPA1L2, GAPDHP40,
MYL10, PRR19, ERICH3, RPSAP18, CTD-2010I16.1, RGPD3, EEF1A1P19, XKR5, SLAMF6, SMG1P6, RINL, HSP90AA6P, GGNBP1, SDHAP3, RP11-299L17.1, COX6B2, C16orf95, HNRNPA1P70, PHKA1P1, RP11-345J13.1, RPL13AP6, RPL5P9, RP11-583F2.1, RP11-213G2.5, HSP90AB2P

Transcription factor: TBX6 (T-box transcription factor 6)
